# protein phosphatase regulator activity

Organism: Dictyostelium discoideum
Source: Gene Ontology annotations
Aspect: molecular function
Evidence codes: IBA biological aspect of ancestor; IDA direct assay; IEA electronic annotation

Binds to and modulates the activity of a protein phosphatase.

Genes annotated directly (5):
- phr2AB (protein phosphatase 2A B55 regulatory subunit): enables, IDA PMID:21562226; IEA; IBA
- psrA (protein phosphatase 2A regulatory subunit): enables, IDA (has input gskA) PMID:18673380; IEA
- smkA (EVH1 domain-containing protein): enables, IEA
- DDB_G0293386 (hypothetical protein): enables, IEA; IBA
- ppr2 (protein phosphatase 4 regulatory subunit 2): enables, IEA; IBA

Genes annotated directly: enables, IBA (7):
- DDB_G0268044 (hypothetical protein)
- DDB_G0270118 (hypothetical protein)
- DDB_G0279647 (hypothetical protein)
- DDB_G0279813 (hypothetical protein)
- pppA (protein phosphatase 2A scaffold subunit)
- ppr1 (protein phosphatase 4 regulatory subunit 1)
- pprA (hypothetical protein)

Further genes annotated to more specific terms (10):
DDB_G0285919, DDB_G0283571, dpiA, carD, hd, rcnA, cnbA, DDB_G0279655, cnbB, ppp2r4

Identifier: GO:0019888
Parent terms: is a phosphatase regulator activity
Child terms with annotated genes: protein phosphatase inhibitor activity (3); calcium-dependent protein serine/threonine phosphatase regulator activity (3); myosin phosphatase regulator activity (2); protein phosphatase activator activity (6)
